Organism: Saccharomyces cerevisiae
Source: YeastEnrichr library GO Cellular Component 2018
Set type: genes annotated to a Gene Ontology cellular component

Genes (109):
RLF2, DNL4, SCC4, HTA1, THP3, REV3, XBP1, CTK1, SLD3, HTA2, SPT7, HIR2, RAD18, RGM1, THP1, ARP4, PCC1, SWI6, MGA1, SPT6, SAS4, RTF1, RTT103, BRE1, MIG3,
REV7, CHL1, RRD1, IFH1, DBF4, RAD9, REV1, YJR084W, SIN3, RTG2, SGV1, NFI1, HHO1, POB3, ASP3-3, ASP3-1, SRM1, PLM2, SAS3, CTR9, PAF1, IMD2, SAS5, YAP5, FHL1,
MCM1, CHD1, DCC1, PDS5, IXR1, SCC2, HIR1, LIN1, YOX1, ROX1, HTZ1, SCH9, MMS4, CDC7, CHK1, YHP1, HAT1, NRG2, NRG1, MBP1, YKU70, TOS8, SIZ1, ESA1, CLF1,
TOS4, SET5, SWI4, BDF1, GON7, LIF1, TPK1, ASP1, RAD50, TOF1, ECO1, SAS2, CDC73, RAD24, SPT16, YAP7, TPK2, KAE1, POG1, HCM1, GCN4, GTR2, VPS75, MRE11, RAD6,
CMR1, CRF1, TYE7, HMO1, RAD5, FPR4, ASP3-2, BCY1, ASP3-4

Gene list: chromatin (GO:0000785)
